stress fiber assembly (GO:0043149)
Homo sapiens, miEAA, GO Annotations indirect mature

microRNAs (356):
hsa-miR-302a-3p, hsa-miR-4697-3p, hsa-miR-769-5p, hsa-miR-5680, hsa-miR-3689e, hsa-miR-654-5p, hsa-miR-483-5p, hsa-miR-134-5p, hsa-miR-512-3p, hsa-miR-4779, hsa-miR-320c, hsa-miR-223-5p, hsa-miR-192-5p, hsa-miR-6895-5p, hsa-miR-146a-5p, hsa-miR-302b-3p, hsa-miR-101-3p, hsa-miR-3140-3p, hsa-miR-10a-5p, hsa-miR-1233-5p, hsa-miR-4451, hsa-miR-6877-3p, hsa-miR-497-5p, hsa-miR-33a-5p, hsa-miR-6857-5p,
hsa-miR-183-3p, hsa-miR-4519, hsa-miR-520e-3p, hsa-miR-4726-5p, hsa-miR-3928-5p, hsa-miR-519b-3p, hsa-miR-1252-3p, hsa-miR-4652-3p, hsa-miR-4776-3p, hsa-miR-6867-5p, hsa-miR-4764-5p, hsa-miR-1304-3p, hsa-miR-491-5p, hsa-miR-641, hsa-miR-603, hsa-miR-4705, hsa-miR-1910-5p, hsa-miR-4741, hsa-miR-520b-3p, hsa-miR-5583-3p, hsa-miR-3689f, hsa-miR-3913-3p, hsa-miR-7-5p, hsa-miR-193b-3p, hsa-miR-6853-3p,
hsa-miR-362-3p, hsa-miR-4517, hsa-miR-30e-5p, hsa-miR-92a-2-5p, hsa-miR-4308, hsa-miR-6126, hsa-miR-133b, hsa-miR-4700-3p, hsa-miR-330-5p, hsa-miR-1305, hsa-miR-498-5p, hsa-miR-4529-5p, hsa-miR-3666, hsa-miR-3689b-5p, hsa-miR-520c-3p, hsa-miR-939-5p, hsa-miR-17-5p, hsa-miR-133a-5p, hsa-miR-454-3p, hsa-miR-1296-3p, hsa-miR-6838-5p, hsa-miR-128-2-5p, hsa-miR-1225-3p, hsa-miR-582-5p, hsa-miR-6887-3p,
hsa-miR-200b-3p, hsa-miR-7151-3p, hsa-miR-6807-5p, hsa-miR-4450, hsa-miR-6859-3p, hsa-miR-4668-3p, hsa-miR-525-3p, hsa-miR-218-5p, hsa-miR-1297, hsa-miR-4521, hsa-miR-379-5p, hsa-miR-6800-3p, hsa-miR-3158-5p, hsa-miR-6770-5p, hsa-miR-548az-5p, hsa-miR-6733-3p, hsa-miR-519d-3p, hsa-miR-3529-3p, hsa-miR-4640-5p, hsa-miR-1227-5p, hsa-miR-483-3p, hsa-miR-3910, hsa-miR-6778-5p, hsa-miR-4799-3p, hsa-miR-8485,
hsa-miR-150-5p, hsa-miR-6769b-5p, hsa-miR-1266-3p, hsa-miR-548n, hsa-miR-331-5p, hsa-miR-3132, hsa-miR-186-3p, hsa-miR-4687-3p, hsa-miR-6804-5p, hsa-miR-181b-5p, hsa-miR-30b-5p, hsa-miR-490-3p, hsa-miR-3622b-5p, hsa-miR-153-5p, hsa-miR-4723-3p, hsa-miR-5197-3p, hsa-miR-4720-5p, hsa-miR-4536-5p, hsa-miR-3529-5p, hsa-miR-3183, hsa-miR-2053, hsa-miR-6499-3p, hsa-miR-340-5p, hsa-miR-302c-5p, hsa-miR-31-3p,
hsa-miR-6763-5p, hsa-miR-6841-5p, hsa-miR-301b-3p, hsa-miR-197-5p, hsa-miR-3646, hsa-miR-2114-5p, hsa-miR-1206, hsa-miR-4520-3p, hsa-miR-5011-5p, hsa-miR-6508-3p, hsa-miR-3678-3p, hsa-miR-103a-3p, hsa-miR-4790-5p, hsa-miR-99a-5p, hsa-miR-25-3p, hsa-miR-143-3p, hsa-miR-1-3p, hsa-miR-30d-5p, hsa-miR-6755-5p, hsa-miR-4667-3p, hsa-miR-205-5p, hsa-miR-4675, hsa-miR-548at-5p, hsa-miR-2054, hsa-miR-670-5p,
hsa-miR-651-3p, hsa-miR-4468, hsa-miR-4434, hsa-miR-302e, hsa-miR-3617-5p, hsa-miR-124-3p, hsa-miR-203a-3p, hsa-miR-4524b-5p, hsa-miR-586, hsa-miR-6769a-5p, hsa-miR-548ac, hsa-miR-607, hsa-miR-6892-3p, hsa-miR-519a-3p, hsa-miR-4531, hsa-miR-200c-3p, hsa-miR-18a-3p, hsa-miR-520a-3p, hsa-miR-103a-2-5p, hsa-miR-424-5p, hsa-miR-484, hsa-miR-4310, hsa-miR-122-5p, hsa-miR-302d-3p, hsa-miR-4452,
hsa-miR-520h, hsa-miR-7844-5p, hsa-miR-29c-3p, hsa-miR-373-3p, hsa-miR-29a-3p, hsa-miR-4635, hsa-miR-125a-3p, hsa-miR-16-5p, hsa-miR-4650-3p, hsa-miR-4796-3p, hsa-miR-335-3p, hsa-miR-605-3p, hsa-miR-425-5p, hsa-miR-4456, hsa-miR-4465, hsa-miR-372-3p, hsa-miR-6769b-3p, hsa-miR-4292, hsa-miR-186-5p, hsa-miR-146b-5p, hsa-miR-20a-5p, hsa-miR-106b-5p, hsa-miR-4710, hsa-miR-3934-5p, hsa-miR-302c-3p,
hsa-miR-375-3p, hsa-miR-3613-3p, hsa-miR-221-5p, hsa-miR-3135b, hsa-miR-646, hsa-miR-7106-5p, hsa-miR-4753-5p, hsa-miR-329-3p, hsa-miR-520g-3p, hsa-miR-221-3p, hsa-miR-4516, hsa-miR-1470, hsa-miR-6509-5p, hsa-miR-6825-5p, hsa-miR-592, hsa-miR-877-5p, hsa-miR-764, hsa-miR-335-5p, hsa-miR-155-5p, hsa-miR-26b-3p, hsa-miR-3064-3p, hsa-miR-4446-3p, hsa-miR-106a-5p, hsa-miR-98-5p, hsa-miR-320a-3p,
hsa-miR-548bb-3p, hsa-miR-5683, hsa-miR-9-3p, hsa-miR-574-5p, hsa-miR-4493, hsa-miR-4438, hsa-miR-3609, hsa-miR-4524a-5p, hsa-miR-6877-5p, hsa-miR-339-5p, hsa-miR-7157-5p, hsa-miR-1296-5p, hsa-miR-548z, hsa-miR-504-5p, hsa-miR-4495, hsa-miR-7110-3p, hsa-miR-6504-3p, hsa-miR-3120-3p, hsa-miR-642a-5p, hsa-miR-544a, hsa-miR-3175, hsa-miR-3941, hsa-miR-568, hsa-miR-3182, hsa-miR-526b-3p,
hsa-miR-4469, hsa-miR-96-5p, hsa-miR-9500, hsa-miR-6845-5p, hsa-miR-5588-5p, hsa-miR-5697, hsa-miR-1343-5p, hsa-miR-4295, hsa-miR-130a-3p, hsa-miR-548ah-5p, hsa-miR-548d-3p, hsa-miR-6806-3p, hsa-miR-4789-5p, hsa-miR-4520-2-3p, hsa-miR-423-5p, hsa-miR-520d-3p, hsa-miR-4477a, hsa-miR-1205, hsa-miR-6819-3p, hsa-miR-128-1-5p, hsa-miR-511-3p, hsa-miR-200b-5p, hsa-miR-6132, hsa-miR-15a-5p, hsa-miR-3613-5p,
hsa-miR-504-3p, hsa-miR-195-5p, hsa-miR-6839-5p, hsa-miR-6791-5p, hsa-miR-1265, hsa-miR-3154, hsa-miR-31-5p, hsa-miR-378j, hsa-miR-3150a-3p, hsa-miR-5703, hsa-miR-2278, hsa-miR-597-5p, hsa-miR-16-1-3p, hsa-miR-3177-5p, hsa-miR-8073, hsa-let-7e-5p, hsa-miR-2467-3p, hsa-miR-1197, hsa-miR-26b-5p, hsa-miR-30a-5p, hsa-miR-6836-5p, hsa-miR-6762-5p, hsa-miR-6740-3p, hsa-miR-6816-3p, hsa-miR-4501,
hsa-miR-548h-3p, hsa-miR-26a-5p, hsa-miR-4789-3p, hsa-miR-1184, hsa-miR-215-5p, hsa-miR-130b-3p, hsa-miR-4715-3p, hsa-miR-6778-3p, hsa-miR-765, hsa-miR-577, hsa-miR-93-5p, hsa-miR-3689a-5p, hsa-miR-4725-5p, hsa-miR-503-5p, hsa-let-7b-5p, hsa-miR-3187-3p, hsa-miR-5585-3p, hsa-miR-223-3p, hsa-miR-3936, hsa-miR-548t-5p, hsa-miR-455-3p, hsa-miR-6847-5p, hsa-miR-30c-5p, hsa-miR-619-5p, hsa-miR-7855-5p,
hsa-miR-4640-3p, hsa-miR-4721, hsa-miR-1287-5p, hsa-miR-5007-3p, hsa-miR-17-3p, hsa-miR-92a-3p, hsa-miR-301a-3p, hsa-miR-3124-3p, hsa-miR-4722-5p, hsa-miR-3148, hsa-miR-3133, hsa-miR-33b-5p, hsa-miR-33a-3p, hsa-miR-519c-3p, hsa-miR-29b-3p, hsa-miR-6734-3p, hsa-miR-2276-5p, hsa-miR-20b-5p, hsa-miR-1233-3p, hsa-miR-591, hsa-miR-34a-5p, hsa-miR-183-5p, hsa-miR-190a-3p, hsa-miR-23b-3p, hsa-miR-1277-5p,
hsa-miR-185-5p, hsa-miR-541-3p, hsa-miR-6768-3p, hsa-miR-135a-5p, hsa-miR-15b-5p, hsa-miR-6881-5p
